Gene set: abnormal glomerular capsule space morphology
Species: Mus musculus (genes given as human orthologs)
Database: Harmonizome dataset MPO Gene-Phenotype Associations
Description: any structural anomaly of the luminal region between the glomerular capsule visceral and parietal layers, into which filtrate enters after passing through the filtration barrier from the glomerular capillaries (Mammalian Phenotype Ontology, MP_0011499)
Link: http://www.informatics.jax.org/searches/Phat.cgi?id=MP:0011499
Set type: phenotype
Association: gene-phenotype associations from phenotyping studies of knockout mice
Measurement: association by various assays depending on phenotype

Genes (21):
- CRIM1 (cysteine rich transmembrane BMP regulator 1)
- GNE (glucosamine (UDP-N-acetyl)-2-epimerase/N-acetylmannosamine kinase)
- GLIS2 (GLIS family zinc finger 2)
- PKD2 (polycystin 2, transient receptor potential cation channel)
- WT1 (WT1 transcription factor)
- MXI1 (MAX interactor 1, dimerization protein)
- PKHD1 (PKHD1 ciliary IPT domain containing fibrocystin/polyductin)
- GLIS3 (GLIS family zinc finger 3)
- UOX (urate oxidase (pseudogene))
- INVS (inversin)
- DCN (decorin)
- BDKRB2 (bradykinin receptor B2)
- BCL2 (BCL2 apoptosis regulator)
- NPHS1 (NPHS1 adhesion molecule, nephrin)
- ACE (angiotensin I converting enzyme)
- WWTR1 (WW domain containing transcription regulator 1)
- RRM2B (ribonucleotide reductase regulatory TP53 inducible subunit M2B)
- BICC1 (BicC family RNA binding protein 1)
- FRAS1 (Fraser extracellular matrix complex subunit 1)
- SCTR (secretin receptor)
- TNS1 (tensin 1)
